Organism: Mus musculus
Source: miEAA, NPInter mature

microRNAs (4):
mmu-miR-103-3p mmu-miR-107-3p mmu-miR-377-3p mmu-miR-342-3p

microRNA set: NONMMUG034818
